Organism: Homo sapiens
Source: Enrichr library Rare Diseases AutoRIF Gene Lists
Set type: genes associated with a disease
Resource: https://amp.pharm.mssm.edu/geneshot/

Genes (106):
ACE, AGA, APP, ARC, BAD, BCR, BID, C2, C3, C6, CA2, CASP3, CCR2, CCR5, CD14, CD19, CD34, CD4, CD40, CD69, CD86, CDC42, CPE, CXCR3, DAO,
DCC, DHFR, DPT, F5, FAS, FST, FURIN, GAL, GALE, GCH1, GLA, GPI, HIF1A, HIRA, HLA-B, HP, IK, IL10, IL15, IL17C, IL18, IL2, IL33, ITCH, KARS1,
KIT, LPL, LSS, MAF, MAFF, MAK, MAL, MARCO, MARS1, MIA, MIF, MKI67, MLN, MYD88, NOS2, NPS, NSF, NTM, PAM, PARVA, PCNA, PIP, PML, POLE, POR,
PRDM1, PTGS2, PTS, RAG2, RAN, REN, RHO, RIDA, RPGR, SACS, SAG, SCT, SLC15A1, SMS, SRC, SRI, STAR, TANK, TAT, TF, TG, TLR2, TLR3, TLR4, TLR5,
TLR9, TNF, TUB, UBC, VIP, WASL

Gene set: Cryptosporidiosis
